# cellular response to glucose stimulus

Organism: Canis lupus familiaris
Source: Gene Ontology annotations
Aspect: biological process
Evidence codes: IBA biological aspect of ancestor; IEA electronic annotation; ISS sequence or structural similarity

Any process that results in a change in state or activity of a cell (in terms of movement, secretion, enzyme production, gene expression, etc.) as a result of a glucose stimulus.

Genes annotated directly (3):
- IGF1R (insulin like growth factor 1 receptor): involved in, IBA; IEA
- PCK1 (phosphoenolpyruvate carboxykinase 1): involved in, IBA; IEA
- UCP2 (uncoupling protein 2): involved in, IEA; ISS

Genes annotated directly: involved in, IEA (16):
- ERN1 (endoplasmic reticulum to nucleus signaling 1)
- SLC12A7 (solute carrier family 12 member 7)
- MIR320 (microRNA mir-320)
- OGT (O-linked N-acetylglucosamine (GlcNAc) transferase)
- PCK2 (phosphoenolpyruvate carboxykinase 2, mitochondrial)
- PRKACA (protein kinase cAMP-activated catalytic subunit alpha)
- CYP7A1 (cytochrome P450 family 7 subfamily A member 1)
- AGER (advanced glycosylation end-product specific receptor)
- PRKAA1 (protein kinase AMP-activated catalytic subunit alpha 1)
- KCNB1 (potassium voltage-gated channel subfamily B member 1)
- RPTOR (regulatory associated protein of MTOR complex 1)
- SOX4 (SRY-box transcription factor 4)
- PRKAA2 (protein kinase AMP-activated catalytic subunit alpha 2)
- USF1 (upstream transcription factor 1)
- USF2 (upstream transcription factor 2, c-fos interacting)
- GPER1 (G protein-coupled estrogen receptor 1)

Further genes annotated to more specific terms (5):
A0A8I3NW76, A0A8I3NNM4, MLXIPL, PTPRN, RAB11FIP2

Identifier: GO:0071333
Parent terms: is a intracellular glucose homeostasis; is a response to glucose; is a cellular response to hexose stimulus
Child terms with annotated genes: glucose mediated signaling pathway (3); insulin secretion involved in cellular response to glucose stimulus (5)
